# PMC7668098-pnas.2011884117.sd12.xlsx-upregulated DE genes-Glu And GABA Hu-up-DE Genes

Organism: Homo sapiens
Source: Enrichr library Rummagene signatures
Set type: gene sets mined from supplementary tables of open-access papers
Resource: https://rummagene.com/

Labelled up (255):
CSPG4 SULT1A4 TBX15 PHYKPL POLR2J3 RNASEH2C GGT1 PCSK7 CENPW CSAD CZIB SULT1A1 PCDHA4 BET1L GLYCTK MTERF4 PYROXD1 RSKR MRAP2 BOLA2 TRIM50 AHI1 TNXB ERI2 LYSMD4
GGTLC1 ZBBX FSTL3 IGSF10 URB1 CYP2C9 IQCN KNTC1 CENPT GGT3P CD200R1L ZNF319 ZFP62 POLR2J NKAPL ODF2L SPESP1 MSTO1 RBM48 SLC16A4 ACAD10 ASNS ITPRID2 POLR2J2 RNF181
TRIM69 DNAI4 ZIC1 BRME1 MRPL23 ACAD11 METTL17 PRR5 ADAM20 CTBS PDCD7 ITGA1 COL6A1 STARD4 EFHC1 JRK ESR2 TBX3 ATF7IP2 PISD ENPP3 AP4M1 CCDC170 RBBP8 CCDC62
ZNF768 SHISA7 TC2N LRP2BP PTGES3L SULT1A3 TMEM175 TRIM16L ZNF880 TDRD9 AQP7B POLE CYP2C19 CYP2C18 DRC2 RPS29 SULT1A2 MRI1 CA13 DELE1 NARF ENDOV ALDH1L2 AHR TMEM138
DPM2 MORN1 PIWIL4 SGCZ CD24 CEP43 BOLA2B SYNPO2 AQP7 CDC42SE1 LMOD3 NAT14 COX7A2L HLA-DMA NLRP3 TMEM232 CA2 ASPDH SLC10A7 FAM110C ZGRF1 ZNF276 TMEM116 EDNRA NRBP2
IFT27 ARSG MRPS25 SLX4IP MST1 GARIN1A CERS5 ACD MNMIP1 SHC4 ALS2CL MTMR11 CAPN2 ANKRD49 GGTLC3 CIRBP CAT SLC27A3 ITK NDUFS5 REX1BD ENTR1 NOXA1 NFYB MST1L
CCDC78 GGT2P PCDHB12 PFDN5 FBXO44 TRPC6 SDR39U1 SPTSSB KDM5D TPD52L2 DLL4 NPM2 EPB41L5 TBCK PRC1 ARF3 STYXL1 METTL26 GNRHR CCDC171 UAP1L1 PTPN18 AP1S3 MRPS18C PCDH11Y
FGF17 APEX1 CC2D1A DNAH6 CLDN4 UPP2 MSH4 TRIM16 SYCE1 TRMT9B RIC3 MICAL1 SPATA7 KLHL35 TNXA CCDC24 TBC1D12 ASTE1 RBM47 FBLN1 SLC12A1 GGTLC2 ETFDH RRP7A KPNA2
MOK ZNF518B STK31 TEKT3 HYDIN SERPING1 AQP7P3 PCDHA6 OCLN LRIT3 ACADVL PHC1 ULK3 PLEKHM1 RHPN1 ANKRD7 ADAM12 PIGL ARID3B PCDHA8 CREG1 TSPAN17 ACCS DYNLT5 TTC9B
SDR16C5 HEATR4 BRD1 IGFLR1 PCDHB11 PCDH7 WDR6 TUBE1 SPATA17 SLIRP KIAA0040 TOGARAM2 RTEL1 PAQR7 GRAMD2B PCDH11X RAD52 GLB1L3 ZMAT4 FAM193B GPR61 SLC12A8 PLG RRP7BP COA6
CD200R1 SHC1 PDP2 LPXN UGGT2

Study: PMC7668098
